Gene set: MBD5
Species: Homo sapiens
Database: Harmonizome dataset Pathway Commons Protein-Protein Interactions
Description: methyl-CpG binding domain protein 5. This gene encodes a member of the methyl-CpG-binding domain (MBD) family. The MBD consists of about 70 residues and is the minimal region required for a methyl-CpG-binding protein binding specifically to methylated DNA. In addition to the MBD domain, this protein contains a PWWP domain (Pro-Trp-Trp-Pro motif), which consists of 100-150 amino acids and is found in numerous proteins that are involved in cell division, growth and differentiation. Mutations in this gene cause mental retardation autosomal dominant type 1. Haploinsufficiency of this gene is associated with a syndrome involving microcephaly, intellectual disabilities, severe speech impairment, and seizures. Alternatively spliced transcript variants have been found, but their full-length nature is not determined. [provided by RefSeq, Mar 2010] (NCBI Entrez Gene Database, 55777)
Link: http://www.ncbi.nlm.nih.gov/gene/55777
Set type: interacting protein
Association: protein-protein associations from low-throughput or high-throughput protein-protein interaction data
Measurement: association by data aggregation

Genes (3):
APC, KIAA1549, NRF1
